Familial spontaneous pneumothorax ORPHA:2903
Homo sapiens, Enrichr library Orphanet Augmented 2021

Set type: genes associated with a disease
Resource: http://www.orphadata.org/

Genes (101):
AP000347, AP5Z1, ATG2A, AVIL, CALCOCO1, CC2D1B, CCDC154, CHFR, CICP14, CLCN6, CLCN7, CLK3, CLN8, CROCCP3, CSAD, DIP2A, DNAH1, DNHD1, ELMOD3, EPG5, EZH1, FAM131A, FAM193A, FAM193B, FLCN,
GAK, GGA1, GIGYF1, GNPTG, IQSEC1, KIAA0513, KLHL21, LENG8, LMBR1L, MAN2C1, MAP3K12, MAPK8IP3, MAPKBP1, MAST3, MAU2, MCOLN1, MECP2, MGRN1, MNT, MROH1, MTHFR, MTMR3, MYH7B, MYO15B, MYO9B,
NAGK, NISCH, NPIPB4, PGPEP1, PI4KAP2, PKD1, PKD1P6, PLEKHM1, PLEKHM1P1, PLEKHM2, PPP1R12C, PPP1R37, PPP6R2, RAPGEF2, RBM5, RENBP, SCAND2P, SCARF1, SFXN5, SGSM2, SH3BP2, SIDT2, SIK3, SLC12A9, SLC26A11,
SLC27A1, SLC43A2, SMCR8, SPG7, ST3GAL2, STAT2, SZT2, TBC1D17, TECPR1, TNK2, TOM1, TPCN2, TRAPPC12, TRIM41, TSC1, TTLL3, TUBGCP6, UBAP1L, UVSSA, VPS53, WDR81, ZFYVE1, ZFYVE26, ZNF333, ZSWIM8,
ZZEF1
